thioester metabolic process
Homo sapiens, Harmonizome dataset GO Biological Process Annotations 2015

The chemical reactions and pathways involving a thioester, a compound of general formula RC(=O)SR' in which the linking oxygen in an ester is replaced by a sulfur atom. They are the product of esterification between a carboxylic acid and a thiol. (Gene Ontology, GO_0035383)

Link: http://amigo.geneontology.org/amigo/term/GO:0035383
Set type: biological process

Genes (60):
- PDHA1 (pyruvate dehydrogenase E1 subunit alpha 1)
- ACOT12 (acyl-CoA thioesterase 12)
- GPAM (glycerol-3-phosphate acyltransferase, mitochondrial)
- OXSM (3-oxoacyl-ACP synthase, mitochondrial)
- GLYAT (glycine-N-acyltransferase)
- FAR1 (fatty acyl-CoA reductase 1)
- OGDH (oxoglutarate dehydrogenase)
- ELOVL3 (ELOVL fatty acid elongase 3)
- ACSS2 (acyl-CoA synthetase short chain family member 2)
- ACOT2 (acyl-CoA thioesterase 2)
- SUCLG2 (succinate-CoA ligase GDP-forming subunit beta)
- ELOVL7 (ELOVL fatty acid elongase 7)
- DGAT2 (diacylglycerol O-acyltransferase 2)
- SUCLA2 (succinate-CoA ligase ADP-forming subunit beta)
- ACSL5 (acyl-CoA synthetase long chain family member 5)
- MCEE (methylmalonyl-CoA epimerase)
- ACSM4 (acyl-CoA synthetase medium chain family member 4)
- DGAT1 (diacylglycerol O-acyltransferase 1)
- FAR2 (fatty acyl-CoA reductase 2)
- ELOVL2 (ELOVL fatty acid elongase 2)
- ACSL6 (acyl-CoA synthetase long chain family member 6)
- THEM5 (thioesterase superfamily member 5)
- BAAT (bile acid-CoA:amino acid N-acyltransferase)
- ACOT4 (acyl-CoA thioesterase 4)
- PDHB (pyruvate dehydrogenase E1 subunit beta)
- MVD (mevalonate diphosphate decarboxylase)
- ACOT1 (acyl-CoA thioesterase 1)
- ACOT7 (acyl-CoA thioesterase 7)
- SLC25A1 (solute carrier family 25 member 1)
- MLYCD (malonyl-CoA decarboxylase)
- MVK (mevalonate kinase)
- ELOVL4 (ELOVL fatty acid elongase 4)
- KYNU (kynureninase)
- ELOVL6 (ELOVL fatty acid elongase 6)
- ACLY (ATP citrate lyase)
- ACSL4 (acyl-CoA synthetase long chain family member 4)
- ACOT8 (acyl-CoA thioesterase 8)
- PIPOX (pipecolic acid and sarcosine oxidase)
- TDO2 (tryptophan 2,3-dioxygenase)
- HSD17B4 (hydroxysteroid 17-beta dehydrogenase 4)
- TECR (trans-2,3-enoyl-CoA reductase)
- SUCLG1 (succinate-CoA ligase GDP/ADP-forming subunit alpha)
- AADAT (aminoadipate aminotransferase)
- AASS (aminoadipate-semialdehyde synthase)
- DLST (dihydrolipoamide S-succinyltransferase)
- ACSM2A (acyl-CoA synthetase medium chain family member 2A)
- ACSL1 (acyl-CoA synthetase long chain family member 1)
- HSD17B12 (hydroxysteroid 17-beta dehydrogenase 12)
- ELOVL1 (ELOVL fatty acid elongase 1)
- ACACB (acetyl-CoA carboxylase beta)
- ACACA (acetyl-CoA carboxylase alpha)
- NUDT7 (nudix hydrolase 7)
- GCDH (glutaryl-CoA dehydrogenase)
- PMVK (phosphomevalonate kinase)
- HMGCL (3-hydroxy-3-methylglutaryl-CoA lyase)
- ACSS1 (acyl-CoA synthetase short chain family member 1)
- ELOVL5 (ELOVL fatty acid elongase 5)
- ACOT9 (acyl-CoA thioesterase 9)
- GPAT4 (glycerol-3-phosphate acyltransferase 4)
- FASN (fatty acid synthase)
